Set: EFTUD1
Species: Homo sapiens
Database: Harmonizome dataset Pathway Commons Protein-Protein Interactions
Description: elongation factor Tu GTP binding domain containing 1.  (NCBI Entrez Gene Database, 79631)
Link: http://www.ncbi.nlm.nih.gov/gene/79631
Set type: interacting protein
Association: protein-protein associations from low-throughput or high-throughput protein-protein interaction data
Measurement: association by data aggregation

Genes (14):
- PANK4 (pantothenate kinase 4 (inactive))
- NSUN2 (NOP2/Sun RNA methyltransferase 2)
- ACTR2 (actin related protein 2)
- FKBP10 (FKBP prolyl isomerase 10)
- UFM1 (ubiquitin fold modifier 1)
- OSGEP (O-sialoglycoprotein endopeptidase)
- RANGAP1 (Ran GTPase activating protein 1)
- RPRD1B (regulation of nuclear pre-mRNA domain containing 1B)
- TP53RK (TP53 regulating kinase)
- BAG1 (BAG cochaperone 1)
- KIFBP (kinesin family binding protein)
- LPP (LIM domain containing preferred translocation partner in lipoma)
- TPD52L2 (TPD52 like 2)
- UBC (ubiquitin C)
